Organism: Homo sapiens
Source: Gene Ontology annotations
Aspect: biological process
Evidence codes: IEA electronic annotation; TAS traceable author statement

Genes annotated directly (2):
- LYN (LYN proto-oncogene, Src family tyrosine kinase): involved in, IEA
- HCK (HCK proto-oncogene, Src family tyrosine kinase): involved in, TAS PMID:18538446; IEA

Further genes annotated to more specific terms (141):
- AIM2 (absent in melanoma 2)
- ALPK1 (alpha kinase 1)
- AP3B1 (adaptor related protein complex 3 subunit beta 1)
- BCL10 (BCL10 immune signaling adaptor)
- BECN1 (beclin 1)
- BTK (Bruton tyrosine kinase)
- CARD8 (caspase recruitment domain family member 8)
- CASP1 (caspase 1)
- CCDC92 (coiled-coil domain containing 92)
- CD14 (CD14 molecule)
- CD274 (CD274 molecule)
- CD300LF (CD300 molecule like family member f)
- CGAS (cyclic GMP-AMP synthase)
- CHUK (component of inhibitor of nuclear factor kappa B kinase complex)
- CLEC4E (C-type lectin domain family 4 member E)
- CLEC6A (C-type lectin domain containing 6A)
- CLEC7A (C-type lectin domain containing 7A)
- CLPB (ClpB family mitochondrial disaggregase)
- COLEC10 (collectin subfamily member 10)
- COLEC11 (collectin subfamily member 11)
- CREBBP (CREB binding lysine acetyltransferase)
- CTSS (cathepsin S)
- CYLD (CYLD lysine 63 deubiquitinase)
- DDX3X (DEAD-box helicase 3 X-linked)
- DDX41 (DEAD-box helicase 41)
- DHX58 (DExH-box helicase 58)
- ECSIT (ECSIT signaling integrator)
- EP300 (EP300 lysine acetyltransferase)
- EPG5 (ectopic P-granules 5 autophagy tethering factor)
- FCN1 (ficolin 1)
- FCN2 (ficolin 2)
- FCN3 (ficolin 3)
- FFAR2 (free fatty acid receptor 2)
- FYN (FYN proto-oncogene, Src family tyrosine kinase)
- HAVCR2 (hepatitis A virus cellular receptor 2)
- HSPD1 (heat shock protein family D (Hsp60) member 1)
- IFIH1 (interferon induced with helicase C domain 1)
- IKBKB (inhibitor of nuclear factor kappa B kinase subunit beta)
- INAVA (innate immunity activator)
- IPO5 (importin 5)
- IRAK1 (interleukin 1 receptor associated kinase 1)
- IRAK2 (interleukin 1 receptor associated kinase 2)
- IRAK3 (interleukin 1 receptor associated kinase 3)
- IRAK4 (interleukin 1 receptor associated kinase 4)
- IRF1 (interferon regulatory factor 1)
- IRF2 (interferon regulatory factor 2)
- IRF3 (interferon regulatory factor 3)
- IRF5 (interferon regulatory factor 5)
- IRF7 (interferon regulatory factor 7)
- IRGM (immunity related GTPase M)
- ITCH (itchy E3 ubiquitin protein ligase)
- KIR2DS2 (killer cell immunoglobulin like receptor, two Ig domains and short cytoplasmic tail 2)
- KLRC1 (killer cell lectin like receptor C1)
- KLRC2 (killer cell lectin like receptor C2)
- KLRC3 (killer cell lectin like receptor C3)
- KLRC4 (killer cell lectin like receptor C4)
- KLRD1 (killer cell lectin like receptor D1)
- LACC1 (laccase domain multifunctional purine nucleosidase 1)
- LBP (lipopolysaccharide binding protein)
- LILRA2 (leukocyte immunoglobulin like receptor A2)
- LRRC19 (leucine rich repeat containing 19)
- LY96 (lymphocyte antigen 96)
- MAP2K6 (mitogen-activated protein kinase kinase 6)
- MAP3K7 (mitogen-activated protein kinase kinase kinase 7)
- MAPKAPK2 (MAPK activated protein kinase 2)
- MAPKAPK3 (MAPK activated protein kinase 3)
- MASP1 (MBL associated serine protease 1)
- MASP2 (MBL associated serine protease 2)
- MAVS (mitochondrial antiviral signaling protein)
- MBL2 (mannose binding lectin 2)
- MEFV (MEFV innate immunity regulator, pyrin)
- MYD88 (MYD88 innate immune signal transduction adaptor)
- NAIP (NLR family apoptosis inhibitory protein)
- NFKBIA (NFKB inhibitor alpha)
- NFKBIZ (NFKB inhibitor zeta)
- NLRC4 (NLR family CARD domain containing 4)
- NLRP1 (NLR family pyrin domain containing 1)
- NLRP3 (NLR family pyrin domain containing 3)
- NLRP6 (NLR family pyrin domain containing 6)
- NMI (N-myc and STAT interactor)
- NOD1 (nucleotide binding oligomerization domain containing 1)
- NOD2 (nucleotide binding oligomerization domain containing 2)
- NR1H4 (nuclear receptor subfamily 1 group H member 4)
- OAS1 (2'-5'-oligoadenylate synthetase 1)
- OAS3 (2'-5'-oligoadenylate synthetase 3)
- OTULIN (OTU deubiquitinase with linear linkage specificity)
- PAK1 (p21 (RAC1) activated kinase 1)
- PAK2 (p21 (RAC1) activated kinase 2)
- PAK3 (p21 (RAC1) activated kinase 3)
- PHB1 (prohibitin 1)
- PHB2 (prohibitin 2)
- PIK3AP1 (phosphoinositide-3-kinase adaptor protein 1)
- PLCG2 (phospholipase C gamma 2)
- PRKCE (protein kinase C epsilon)
- PYCARD (PYD and CARD domain containing)
- RAB11FIP2 (RAB11 family interacting protein 2)
- REG3G (regenerating family member 3 gamma)
- RELA (RELA proto-oncogene, NF-kB subunit)
- RFTN1 (raftlin, lipid raft linker 1)
- RIGI (RNA sensor RIG-I)
- RIPK2 (receptor interacting serine/threonine kinase 2)
- RNF135 (ring finger protein 135)
- RNF144A (ring finger protein 144A)
- RNF34 (ring finger protein 34)
- RPS6KA3 (ribosomal protein S6 kinase A3)
- S100A14 (S100 calcium binding protein A14)
- SCIMP (SLP adaptor and CSK interacting membrane protein)
- SRC (SRC proto-oncogene, non-receptor tyrosine kinase)
- STING1 (stimulator of interferon response cGAMP interactor 1)
- SYK (spleen associated tyrosine kinase)
- TBK1 (TANK binding kinase 1)
- TICAM1 (TIR domain containing adaptor molecule 1)
- TICAM2 (TIR domain containing adaptor molecule 2)
- TIFA (TRAF interacting protein with forkhead associated domain)
- TIFAB (TIFA inhibitor)
- TIRAP (TIR domain containing adaptor protein)
- TLR1 (toll like receptor 1)
- TLR10 (toll like receptor 10)
- TLR2 (toll like receptor 2)
- TLR3 (toll like receptor 3)
- TLR4 (toll like receptor 4)
- TLR5 (toll like receptor 5)
- TLR6 (toll like receptor 6)
- TLR7 (toll like receptor 7)
- TLR8 (toll like receptor 8)
- TLR9 (toll like receptor 9)
- TNF (tumor necrosis factor)
- TNFAIP3 (TNF alpha induced protein 3)
- TNIP1 (TNFAIP3 interacting protein 1)
- TNIP2 (TNFAIP3 interacting protein 2)
- TNIP3 (TNFAIP3 interacting protein 3)
- TRAF2 (TNF receptor associated factor 2)
- TRAF3 (TNF receptor associated factor 3)
- TRAF3IP3 (TRAF3 interacting protein 3)
- TRAF6 (TNF receptor associated factor 6)
- TRIL (TLR4 interactor with leucine rich repeats)
- TRIM25 (tripartite motif containing 25)
- TYROBP (transmembrane immune signaling adaptor TYROBP)
- UNC93B1 (unc-93B1 regulator of TLR signaling)
- XIAP (X-linked inhibitor of apoptosis)
- YWHAE (tyrosine 3-monooxygenase/tryptophan 5-monooxygenase activation protein epsilon)

GO term: innate immune response-activating signaling pathway
The series of molecular signals generated by a ligand binding to its receptor that lead to the activation or perpetuation of an innate immune response.
Identifier: GO:0002758
Parent terms: is a activation of innate immune response; is a immune response-activating signaling pathway
Child terms with annotated genes: innate immune response activating cell surface receptor signaling pathway (64); pattern recognition receptor signaling pathway (125)
